adult T-cell leukemia/lymphoma
Homo sapiens, Alliance of Genome Resources disease annotations

A T-cell acute leukemia that results in abnormal increase of lymphocytes, derives from T-cells, has material basis in human T-cell leukemia virus type 1 (Deltaretrovirus priTlym1), which is transmitted by sexual contact, transmitted by contaminated needles used by intravenous-drug users, and transmitted by breast feeding. The infection results in formation of skin lesions.

Identifier: DOID:0050523
Synonyms: acute T-cell leukemia lymphoma, HTLV I associated; adult T-cell leukemia; Adult T-cell leukemia/lymphoma (HTLV-1 positive); adult T-cell leukemia-lymphomas; adult T-cell leukemias; ATLL
Parent terms: is a T-cell acute lymphoblastic leukemia; is a viral infectious disease
Evidence codes: IAGP association of genotype and phenotype; IEA electronic annotation; IEP expression pattern

Associated genes (16):
- CD163 (CD163 molecule): marker, IEP PMID:23557330
- CD80 (CD80 molecule): implicated via orthology, IEA based on Cd80 (Rno)
- CD68 (CD68 molecule): marker, IEP PMID:23557330
- IL6 (interleukin 6): marker, IEP PMID:10374863
- IL5 (interleukin 5): marker, IEP PMID:16425276
- FAS (Fas cell surface death receptor): implicated, IAGP PMID:17962369 | marker, IEP PMID:7513372
- TAL2 (TAL bHLH transcription factor 2): implicated, IAGP PMID:1763056
- TLX1 (T cell leukemia homeobox 1): implicated, IAGP PMID:1683261
- TP53 (tumor protein p53): implicated via orthology, IEA based on tp53 (Dre)
- FOXP3 (forkhead box P3): marker, IEP PMID:23797717
- MYB (MYB proto-oncogene, transcription factor): marker, IEP PMID:27307595
- CD86 (CD86 molecule): implicated via orthology, IEA based on Cd86 (Rno)
- IL10 (interleukin 10): marker, IEP PMID:8704212
- CD274 (CD274 molecule): marker, IEP PMID:27418641
- NOTCH1 (notch receptor 1): implicated, IAGP PMID:16707600
- JAK3 (Janus kinase 3): implicated, IAGP PMID:21821710
